# epithelial tube morphogenesis (GO:0060562)

Organism: Drosophila melanogaster
Source: FlyEnrichr library GO Biological Process 2018
Set type: genes annotated to a Gene Ontology biological process

Genes (14):
- arm (armadillo)
- CG17211 (uncharacterized protein)
- dlt (discs lost)
- ewg (erect wing)
- jar (jaguar)
- LanB1 (LanB1)
- LIMK1 (LIM domain kinase 1)
- Mbs (Myosin binding subunit)
- Nrg (Neuroglian)
- scaf (scarface)
- tnc (tenectin)
- trh (trachealess)
- wg (wingless)
- wge (winged eye)
